bicarbonate transmembrane transporter activity (GO:0015106)
Caenorhabditis elegans, WormEnrichr library GO Molecular Function 2018

Set type: genes annotated to a Gene Ontology molecular function

Genes (9):
abts-1, sulp-1, sulp-2, sulp-3, sulp-4, sulp-5, sulp-6, sulp-7, sulp-8
